larval olfactory receptor neuron Or42b
Drosophila melanogaster, Alliance of Genome Resources curated wild-type expression

Larval olfactory receptor neuron (ORN) that expresses Or42b and outputs to larval uniglomerular projection neuron 42b in glomerulus 42b.

Identifier: FBbt:00100427
Synonyms: larval odorant receptor neuron Or42b; larval olfactory sensory neuron Or42b; larval ORN (Or42b); larval ORN Or42b; larval OSN (Or42b); larval OSN Or42b
Parent terms: is a olfactory receptor neuron of dorsal organ

Genes expressed here (1):
- Or42b (Odorant receptor 42b): (first instar larval stage, in situ reporter) PMID:34755599; (larval stage, in situ reporter) PMID:19502424; 2 more
